4-nitrophenol metabolic process (GO:0018960)
Rattus norvegicus, miEAA, GO Annotations indirect mature

microRNAs (2):
- rno-miR-132-3p
- rno-miR-212-3p
